Organism: Canis lupus familiaris
Source: Gene Ontology annotations
Aspect: molecular function
Evidence codes: IBA biological aspect of ancestor; IEA electronic annotation; IPI physical interaction; ISS sequence or structural similarity

Genes annotated directly (5):
- CLDN2 (claudin 2): enables, IEA; ISS
- OTOP3 (otopetrin 3): enables, IBA
- PLEKHA8 (pleckstrin homology domain containing A8): enables, IPI with PLEKHA8 PMID:19940249
- VWF (von Willebrand factor): enables, IEA; ISS
- OTOP1 (otopetrin 1): enables, IBA

Genes annotated directly: enables, IEA (919):
ABI3, LOC119877882, STAT4, SDC4, OAT, ACACB, FOXJ2, TPD52L1, ZP2, MTPAP, RBM10, CAP2, CGGBP1, MNS1, GPR152, DLK2, CLDN16, NKAPD1, SLC39A4, SF1, GLUL, KIRREL2, NDC80, AFG2B, P2RX2,
MIF4GD, RPRD1B, USP4, CEBPB, BABAM1, PTPRO, FOXC2, FCHO2, RASGRP1, HMG20A, ZBED1, C1QL4, DAZAP2, A0A8I3MHY8, TAF10, PYCR3, SAT1, ARID3A, TERF1, IAH1, CCDC91, PKD2, HCN1, CEP70, CRYZL1,
KCNH2, TRIM55, APOBEC2, TFAP2E, SRRM4, RALYL, KARS1, FBN1, IKBKE, CYSRT1, FKRP, EPCIP, VWA2, UNC45A, TNFSF18, TNF, AMOTL2, IDH1, SNCA, PIK3CG, ISCA2, MYD88, MID1IP1, CAVIN1, GJB1,
CAD, NMRAL1, DNPEP, SLBP, ZNRD2, P4HA1, MAT2A, GNMT, FATE1, ASPA, FSD1, KATNAL1, MTMR2, ZNHIT6, TRPV3, CHMP1A, SLAMF1, TRAF5, ZNF24, DES, BANF1, NAF1, SYT16, TERT, SPATA24,
NEFL, VWA1, THAP4, ZBTB7B, ESYT1, USH1G, APOA1, FBLN1, TMCC3, SH3GL2, RAB11FIP2, ADIPOR2, KASH5, DDX21, PC, PRF1, GALE, TK1, SP100, RAB11FIP3, SUN1, EPS15, HMGCS2, LECT2, CREB3,
SLC9B2, ZBTB16, WHRN, CASC3, LNX1, INS, DRD2, CEBPG, PGAM2, SLC25A12, AHI1, MYBPC3, ATF6, HNRNPH1, USP15, SUMF2, LONP1, VCP, RNF5, SNX9, MKLN1, NMNAT1, KCTD17, TGFB1, CHEK2,
MICU1, CENPC, NOTCH3, TRMT10C, STK10, BNIPL, EPHA4, FKBP6, DAO, NUDT16, DAAM1, EIF3F, CBX5, SNRPA, NRN1L, COIL, CEACAM16, AGR2, DVL1, MEP1B, HTT, FOXP3, KCTD5, APOA4, DRD4,
GIPC2, FOXP2, ORAI1, APLP2, HIP1R, DEUP1, XRN2, PTPRE, TLR1, GRIN3A, MCPH1, HSP90AA1, C1orf50, PFKM, SGTA, ZNF572, SLC9A1, ANGPTL4, GSTM3, CCR5, MGST3, PSTPIP1, TTN, SH3BP4, DACT3,
ACTN3, EZR, CRYBB2, ST8SIA3, FGFRL1, CDR2L, B2M, POU2F3, RPRD1A, DHPS, LNPK, HTRA1, MEFV, SLC31A1, CREB3L3, MITD1, SUN2, LY6G5C, MYH9, STK26, CAT, NT5C, DHX8, LNX2, WRNIP1,
CLK2, HARS1, CLK3, BLMH, CTSE, SGTB, PFKL, SYN1, DAPK2, C1QTNF5, RYR2, KCTD15, A0A8I3Q698, GPR62, HSBP1, RAB3IL1, PCNA, FOS, PALS1, HOOK2, ABCD1, TFG, NCR3, CD6, HCFC1,
BRI3, NFE2, SEPTIN12, CD79B, CTNNA2, SLC16A7, GFOD1, PPP1R13L, GRPEL1, TARS1, TG, AQP3, SMPD3, TRPV4, TRAIP, BTK, KEAP1, SUMF1, RNF31, MDM2, ACP3, DMRTA2, CLEC17A, TMCC1, PSMA7,
CRP, KHDRBS1, RASAL3, NAPEPLD, CBS, GARS1, CASTOR2, PKD2L1, CHMP4A, PPCS, ERBB3, PYCARD, HJURP, POU3F2, KMT2A, DRAP1, CSRP3, STC1, IL6, NUP153, TUBG1, TOR1A, THRSP, EGFR, FCER1G,
ATXN1, GRB7, ADRA1D, ALDH4A1, KIF9, ABCB10, ACE2, APPL1, TGFB3, TMEM38B, FAP, GRM5, MPZL1, EMILIN1, TMEM115, OIP5, SP1, TGFBI, TLE1, KLHL7, GNPNAT1, PRPSAP1, HEXB, ALK, NRN1,
CDH1, BNIP3L, APAF1, NFKBIA, TSSK4, PTPRG, ZNF215, C1QTNF3, SMAD6, GMEB1, PRNP, MGST2, TRIM29, EPRS1, SYNE1, TNFAIP8L1, CCDC125, STIL, TMEM86B, GJB2, ZNF556, EPM2AIP1, SIRAL1, GIMAP2, LTBR,
MAD1L1, SP4, C1QL2, SKP2, TPRG1L, ZNF408, IK, PRPF3, TJP2, UHRF1, APPL2, HGF, OGA, DECR1, CEP55, C1S, DIAPH1, UBASH3B, DPY30, PRDX4, NR3C1, PPCDC, M1AP, LY6G5B, A0A8I3PH64,
MVK, NELL2, CHAF1A, TRIM27, SNX16, IRAK1, MSI2, SPG11, PFKFB1, ZKSCAN1, CAV1, PSAP, HMOX1, NIF3L1, TMEM38A, DGCR8, GBP1, SQSTM1, DPP9, MMP9, MBIP, ADSL, ANGPT1, BRAP, CD247,
OLFML2A, AGXT, CRYAB, PLK1, NPM1, SMG9, DNM1L, BRAF, ZFYVE26, ALAD, ALDH5A1, NECTIN3, WAS, PRPF31, FHL2, TLNRD1, GIMAP7, SANBR, RABAC1, SFRP1, HNRNPK, PRKN, DMRT1, TRIM23, DVL2,
CARS1, AOC3, DYNLT3, DLAT, FAM161A, CAMK2A, SCUBE1, PRRC1, IMPA1, MMAA, MAP3K5, HGS, CBLN1, NUCLEOLIN, HARS2, COL1A1, CDA, SMAD4, PICK1, BNIP3, HCN2, PRPS1, EMG1, GRIP1, MYOM3,
TIGIT, GOPC, TOR1B, MCOLN2, TRAF2, CEP135, DYNC1H1, RPIA, EMILIN3, TRIM21, USF1, MAFB, SHKBP1, CEP85, TAF5, MAFG, CLDN1, TRAF4, FHOD1, UCK2, SETX, DGAT1, SLC16A2, PBLD, DDX39A,
ABCG4, SDC3, TRIM68, MCIDAS, APBA1, TLR2, LZTFL1, FADD, CD69, RAF1, TREX1, FGFR1OP2, RELA, BCHE, ADRB2, CBR2, GLE1, GTPBP2, DNMT3A, BMP1, ATF2, TOR2A, HSPB8, PEX14, HAS3,
TMEM79, EIF2B1, SAV1, HVCN1, HOOK1, MMUT, RELB, LOC609026, DCXR, DAPK3, BRCA1, UBQLN4, SSNA1, DMRTA1, SMAD2, SUPV3L1, NAMPT, TRIM62, SPOPL, ALDH18A1, MICALL1, DMBX1, SYN2, GLTP, NECTIN2,
KDM1A, NCAM2, GATA3, PNPT1, PLK4, KCTD11, DNAL4, SKI, SLC1A1, GABPB2, ZNF792, RNF20, STK3, IRF3, OPTN, WTAP, BAG2, GDF5, PM20D2, TOPBP1, MIS18A, ESAM, TRIP13, SELENOK, SAMHD1,
GHR, NHERF1, RNF4, MSI1, ZNF329, SACK1A, TPCN1, KCTD20, HTRA4, TRIM3, KCNK16, KHK, CD3G, CAMK2B, CDH13, CASTOR1, PLIN5, IFI35, DMRT2, NMI, SLC30A7, RHCG, SCUBE3, CASP2, THOC1,
HEY2, SDC1, MIF, C1QTNF2, KDM6A, ERN1, ASS1, STAT6, JAK2, ERCC4, HOOK3, HOMER3, LCN2, NFKB1, ACHE, PGBD1, VSIR, A0A8I3PVH6, RIPK1, CCDC61, VAC14, TWIST1, EPHB2, RAD51, CRKL,
LRRC8A, TP63, PIK3AP1, CORO1A, STAT2, TNPO3, CD3D, TRPA1, RUVBL2, ATF4, CCDC6, AQP1, TMEM190, XRCC4, ACACA, TTR, MRI1, TYSND1, AKIRIN2, BLM, MAP3K11, SDCBP2, TYR, P2RX4, E2F7,
TRIM50, PYGL, TDO2, FOXO4, NLGN2, EHD1, PRDX6, ULK1, GABRB3, RNF41, MTOR, PLEKHA3, RRM2B, STOM, TARBP2, PRMT8, PPFIBP2, ARRDC1, ERFE, LDB1, THAP7, YWHAG, SPATA18, SYT11, CSF1,
INHBA, PHF1, SHMT2, BAK1, HTR2C, OLFML2B, NUFIP1, SRM, E2F8, ACTN2, GSS, SRPX2, JAM3, TPCN2, GRIPAP1, L3MBTL3, FLAD1, ATF3, MALT1, ESD, RAD52, PRMT5, ANXA4, GUCA1C, ABCB7,
KCTD21, NUP35, RAD50, C1QL3, ZBTB9, DNPH1, BIRC2, HTRA3, BCL10, AHCYL1, KLHL2, TRPV6, TSLIG3B, NQO1, PCSK1, CSK, EIF2AK3, ALCAM, NOD1, HSCB, OXSR1, FECH, CD2AP, TFF3, NTRK1,
DMC1, HNF1A, CDH23, TP53BP2, CALHM1, TRIM22, DCTPP1, MIEF1, LRRK2, PFKP, HOXA1, SERPINC1, TM6SF2, MAPRE3, MON2, HCN4, MET, NDEL1, ZDHHC17, MFN1, SPTBN5, GDF7, MDFI, HSF2, DRG1,
ALS2, WRAP53, MNT, TNN, PRTG, CHKA, PMEL, LRP6, LCK, BTBD1, A0A8I3NQX9, S100A16, CRYAA, OLIG2, IAPP, TSC22D1, KLRK1, MCM6, MYCBP2, NTSR1, SIRAL2, SOX10, ENG, KCNK13, EPDR1,
HEXIM2, EPM2A, PRMT1, ZP4, EDC3, PEF1, BLTP3A, COLEC11, GCG, SNX8, IKZF3, PRDM6, RPL22, ZHX2, OLR1, ANGPTL7, CEP57, NOP53, KCNK12, KCTD12, MLYCD, KCTD6, SOD2, SLC4A4, APEH,
MYOM1, STAT3, C1QTNF6, RAD18, DCPS, NOL12, TMX2, NISCH, CCDC66, PACSIN2, C1QB, JUN, PSAT1, NT5E, TLR3, TWNK, SAFB2, DDIT3, NPR2, ITGA2B, GFAP, PHC2, RASEF, GPR151, SFTPC,
VPS9D1, CD79A, SMARCB1, SLAMF7, IKBKB, LY6G6C, MZF1, TGM1, TLR4, PRPS2, CD4, DMRTC2, KCTD13, IKBKG, POLG2, ATL1, ACADM, NOTCH1, IL12B, BORCS6, ANO2, LRRC41, FBXO28, KIF5B, HSF4,
HAS2, FBXW7, SH3GL1, NBL1, MAP3K13, APOH, ESR1, RRM1, TDH, EPOR, CBLL1, NAB2, BOLL, MAVS, MRE11, TRPM8, TCF4, LOC119868948, DISC1, HELT, PNP, ZBED4, ASGR1, SLC9A3, PCBD1,
VEGFD, ATF1, SEPTIN1, SPOP, CADM1, KCTD9, OPLAH, PTEN, FKBP8, CEP57L1, AIRE, NECAB1, GPX4, JMJD6, ADAMTS5, CYBRD1, PARP1, PLEC, HAND1, TRIM32, GGN, ACADSB, LMNB2, RBBP8, MVP,
LOC119874625, VIL1, G6PD, PRPF6, SEPTIN7, TRIM41, ATG101, HNF1B, HTR3A, CERCAM, TAT, ATM, MARCKS, CEP20, RAB9A, PADI6, ASMT, TRIML2, ACOT12, XBP1, MAPK1, PDIA3, ILDR1, LY6G6D, RILPL2,
MRM3, CDC5L, BCL2, FN1, SYT14, ZNF618, NAXE, NHERF2, ZNF783, RAG1, FRS3, PRDX1, PLD6, KCNK9, WNT3A, MCOLN1, GSTO2, KCTD10, AMFR

Genes annotated directly: enables, IBA; IEA (5):
GNPDA1, CTPS2, CTPS1, GNPDA2, AXIN1

Genes annotated directly: enables, ISS; IEA (4):
MSTN CLDN3 GAD1 APOE

Genes annotated directly: enables, ISS (4):
HSPB1 HPRT1 RENBP CASQ1

Further genes annotated to more specific terms (252):
ABCB9, ABCD2, ACOD1, ACOT7, ACSL6, ACVR1, ADAM10, ADD2, ADRA2A, ADRB3, ALDH1A3, APOA2, ARNT, BHLHE40, BHLHE41, BIRC5, BLTP3B, BMPR1A, C16orf89, CALCOCO2, CARD8, CARD9, CARNMT1, CCDC88A, CDADC1,
CENPF, CEP131, CEP43, CER1, CGAS, CHMP4C, CHUK, CIDEA, CIP2A, CISD2, CITED1, CLCN1, CLN6, CNOT9, COL9A1, COQ9, CPOX, CPQ, CRPPA, CRYL1, CSF1R, CUBN, DARS2, DAXX, DCK,
DCLRE1B, DGAT2, DGKD, DIAPH3, DNAAF19, DNTTIP1, DPYD, DROSHA, DSCAML1, DSG2, DST, ECT2, EFEMP2, ENDOG, EPHX2, ERBB4, EXD2, EXT1, FBLN5, FBXO4, FIBIN, FLRT3, FUT9, FZD4, FZD9,
GCA, GDF15, GDNF, GEN1, GGCT, GID8, GLA, GLB1, GOLGA5, GPD1, GPD1L, GREM1, GRHPR, GRM6, GUCY2D, HAND2, HESX1, HEYL, HHEX, HIF1AN, HIP1, HM13, HMGCS1, HNF4A, HOGA1,
HPD, HSD11B1, HSD17B1, HSD17B4, IL17D, IL17F, IL6R, INHBB, IRAK2, ISCU, JAML, JCHAIN, KIF20B, KIT, KLRF2, KYNU, LCT, LOC119876865, LRP4, LYRM4, MID1, MID2, MIGA2, MSH2, MTHFD1L,
MTUS2, MVD, MYOD1, NACC2, NADK2, NAGA, NEUROG1, NFS1, NOG, NOS2, NPR3, NQO2, NR0B2, NR2C1, NR6A1, OXA1L, PADI2, PAXX, PDCD10, PDCD6, PDE2A, PDGFB, PDGFC, PDGFRA, PDK2,
PDXP, PECAM1, PEX11A, PGRMC1, PHETA1, PHETA2, PIP4K2A, PIP4K2B, PLN, PON1, PON2, POU3F3, PRPH2, PRTFDC1, PSMF1, PTH1R, RAB11FIP4, RABEP1, RASIP1, RBM44, RBPMS2, RDH5, RNF40, ROM1, RRAGA,
S100A13, S100A5, S100P, SCARB2, SDS, SERPINF2, SIRT6, SLC11A1, SLC25A14, SLC25A27, SLC26A5, SLC30A8, SLC33A1, SLC39A13, SLC3A2, SLC51A, SLC5A5, SLC8B1, SMCHD1, SMIM1, SNRPC, SPPL2B, SPPL2C, SPPL3, SRF,
SRGAP2, ST6GAL1, STARD3, STARD3NL, STC2, STK25, STUB1, TARS2, TBC1D22A, TBX15, TENM1, TENM2, TENM3, TENM4, TERF2, TFAP2B, TFAP4, TGFB2, THBS1, TIMM10, TIMM9, TKT, TLR9, TMEM132A, TMEM192,
TMIGD1, TNNC1, TOX3, TPI1, TPR, TRNT1, TSC2, TSG101, TYW5, UBA5, UCP2, USF2, VAPB, VPS25, WDR54, WRN, WWTR1, XDH, XPA, XPNPEP1, XPNPEP3, ZBTB1, ZBTB4, ZDHHC3, ZHX3,
ZNF174, ZNF318

GO term: identical protein binding
Binding to an identical protein or proteins.
Identifier: GO:0042802
Synonyms: isoform-specific homophilic binding
Parent terms: is a protein binding
Child terms with annotated genes: protein homodimerization activity (399)
